Organism: Homo sapiens
Source: miEAA, GO Annotations indirect mature

microRNAs (108):
hsa-miR-101-3p, hsa-miR-1180-5p, hsa-miR-1199-5p, hsa-miR-122-5p, hsa-miR-1229-3p, hsa-miR-124-3p, hsa-miR-128-3p, hsa-miR-1281, hsa-miR-129-5p, hsa-miR-1304-3p, hsa-miR-140-3p, hsa-miR-141-5p, hsa-miR-149-5p, hsa-miR-16-5p, hsa-miR-181b-2-3p, hsa-miR-181b-3p, hsa-miR-183-3p, hsa-miR-185-5p, hsa-miR-199a-3p, hsa-miR-199b-3p, hsa-miR-19a-3p, hsa-miR-19b-3p, hsa-miR-2113, hsa-miR-218-5p, hsa-miR-2277-3p,
hsa-miR-25-3p, hsa-miR-27b-5p, hsa-miR-302b-5p, hsa-miR-302c-5p, hsa-miR-302d-5p, hsa-miR-3065-5p, hsa-miR-30b-5p, hsa-miR-3129-5p, hsa-miR-3135b, hsa-miR-3163, hsa-miR-3194-3p, hsa-miR-32-5p, hsa-miR-330-3p, hsa-miR-335-5p, hsa-miR-34a-5p, hsa-miR-34b-3p, hsa-miR-3529-3p, hsa-miR-3620-3p, hsa-miR-363-3p, hsa-miR-3652, hsa-miR-3660, hsa-miR-367-3p, hsa-miR-3672, hsa-miR-3675-3p, hsa-miR-3680-5p,
hsa-miR-3681-5p, hsa-miR-383-3p, hsa-miR-3912-5p, hsa-miR-4280, hsa-miR-4282, hsa-miR-4303, hsa-miR-4306, hsa-miR-431-5p, hsa-miR-4420, hsa-miR-4430, hsa-miR-4434, hsa-miR-4452, hsa-miR-4463, hsa-miR-4477b, hsa-miR-4516, hsa-miR-452-3p, hsa-miR-4526, hsa-miR-4531, hsa-miR-4644, hsa-miR-4755-3p, hsa-miR-4762-3p, hsa-miR-4768-5p, hsa-miR-4786-5p, hsa-miR-485-5p, hsa-miR-5007-5p,
hsa-miR-504-3p, hsa-miR-541-5p, hsa-miR-548at-5p, hsa-miR-548u, hsa-miR-5586-3p, hsa-miR-561-3p, hsa-miR-5689, hsa-miR-5691, hsa-miR-5703, hsa-miR-590-3p, hsa-miR-646, hsa-miR-6511a-3p, hsa-miR-6511b-3p, hsa-miR-6751-3p, hsa-miR-6782-3p, hsa-miR-6784-3p, hsa-miR-6805-3p, hsa-miR-6828-3p, hsa-miR-6833-3p, hsa-miR-6849-5p, hsa-miR-6862-3p, hsa-miR-6864-3p, hsa-miR-6865-3p, hsa-miR-6873-3p, hsa-miR-7114-3p,
hsa-miR-7161-5p, hsa-miR-767-3p, hsa-miR-769-5p, hsa-miR-8055, hsa-miR-888-3p, hsa-miR-924, hsa-miR-92a-3p, hsa-miR-92b-3p

microRNA set: glutamine-fructose-6-phosphate transaminase (isomerizing) activity (GO:0004360)
